Organism: Mus musculus
Source: miEAA, miRTarBase mature

microRNAs (4):
mmu-miR-19b-3p, mmu-miR-129-5p, mmu-miR-9-5p, mmu-miR-3065-5p

microRNA set: Camkk2
